# prenyltransferase activity

Organism: Mus musculus
Source: Gene Ontology annotations
Aspect: molecular function
Evidence codes: IBA biological aspect of ancestor; IDA direct assay; IEA electronic annotation; IMP mutant phenotype; ISO sequence orthology; ISS sequence or structural similarity

Catalysis of the transfer of a prenyl group from one compound (donor) to another (acceptor).

Genes annotated directly (6):
- Pdss1 (prenyl (solanesyl) diphosphate synthase, subunit 1): contributes to, IDA (part of ubiquinone biosynthetic process; has input 2-trans,6-trans-farnesyl diphosphate(3-)) PMID:16262699 | enables, IEA
- Dhdds (dehydrodolichyl diphosphate synthase): contributes to, ISO
- Pdss2 (prenyl (solanesyl) diphosphate synthase, subunit 2): contributes to, IDA (part of ubiquinone biosynthetic process; has input 2-trans,6-trans-farnesyl diphosphate(3-)) PMID:16262699 | enables, IEA
- Ubiad1 (UbiA prenyltransferase domain containing 1): enables, IMP (part of metabolic process; occurs in endoplasmic reticulum membrane) PMID:25127365; IEA; ISS; IBA; 1 more
- Coq2 (coenzyme Q2 4-hydroxybenzoate polyprenyltransferase): enables, IEA; ISO
- Nus1 (NUS1 dehydrodolichyl diphosphate synthase subunit): contributes to, ISO; IEA | enables, IMP PMID:25066056; IEA

Genes annotated directly: enables, IEA (4):
Cox10, Fdps, Ptar1, Ggps1

Further genes annotated to more specific terms (6):
- Fnta (farnesyltransferase, CAAX box, alpha)
- Pggt1b (protein geranylgeranyltransferase type I, beta subunit)
- Rabggtb (Rab geranylgeranyl transferase, b subunit)
- Fdft1 (farnesyl diphosphate farnesyl transferase 1)
- Rabggta (Rab geranylgeranyl transferase, a subunit)
- Fntb (farnesyltransferase, CAAX box, beta)

Identifier: GO:0004659
Parent terms: is a transferase activity, transferring alkyl or aryl (other than methyl) groups
Child terms with annotated genes: protein prenyltransferase activity (6); 4-hydroxybenzoate polyprenyltransferase activity (2); protoheme IX farnesyltransferase activity (1); squalene synthase [NAD(P)H] activity (1); prenyl diphosphate synthase activity (8); menadiol geranylgeranyltransferase activity (1)
